Organism: Homo sapiens
Source: Enrichr library Cancer Cell Line Encyclopedia
Set type: genes highly expressed in a cancer cell line relative to other lines
Resource: https://portals.broadinstitute.org/ccle/home

Genes (59):
- ABCC9 (ATP binding cassette subfamily C member 9)
- ADAMTS6 (ADAM metallopeptidase with thrombospondin type 1 motif 6)
- ADGRL4 (adhesion G protein-coupled receptor L4)
- AGTR1 (angiotensin II receptor type 1)
- AOX1 (aldehyde oxidase 1)
- BIRC2 (baculoviral IAP repeat containing 2)
- C1QTNF1 (C1q and TNF related 1)
- CA3 (carbonic anhydrase 3)
- CCDC38 (coiled-coil domain containing 38)
- CDH18 (cadherin 18)
- CEP126 (centrosomal protein 126)
- CEP89 (centrosomal protein 89)
- CFAP300 (cilia and flagella associated protein 300)
- CHST1 (carbohydrate sulfotransferase 1)
- CLTC (clathrin heavy chain)
- CNTN5 (contactin 5)
- CNTROB (centrobin, centriole duplication and spindle assembly protein)
- CREB3L1 (cAMP responsive element binding protein 3 like 1)
- CSKMT (citrate synthase lysine methyltransferase)
- CXCL5 (C-X-C motif chemokine ligand 5)
- DCUN1D5 (defective in cullin neddylation 1 domain containing 5)
- DIO2 (iodothyronine deiodinase 2)
- DYNC2H1 (dynein cytoplasmic 2 heavy chain 1)
- EGFLAM (EGF like, fibronectin type III and laminin G domains)
- FBLN7 (fibulin 7)
- FDCSP (follicular dendritic cell secreted protein)
- GDNF (glial cell derived neurotrophic factor)
- GPAM (glycerol-3-phosphate acyltransferase, mitochondrial)
- HPS3 (HPS3 biogenesis of lysosomal organelles complex 2 subunit 1)
- HSD11B1 (hydroxysteroid 11-beta dehydrogenase 1)
- IFNA10 (interferon alpha 10)
- IFNA16 (interferon alpha 16)
- IHO1 (interactor of HORMAD1 1)
- LETM2 (leucine zipper and EF-hand containing transmembrane protein 2)
- LHB (luteinizing hormone subunit beta)
- LOC727869
- MEOX1 (mesenchyme homeobox 1)
- MIR503HG (MIR503 host gene)
- MYO7B (myosin VIIB)
- NPFFR2 (neuropeptide FF receptor 2)
- NRG1 (neuregulin 1)
- PCDHB13 (protocadherin beta 13)
- PCDHB6 (protocadherin beta 6)
- PGR (progesterone receptor)
- PSMD13 (proteasome 26S subunit, non-ATPase 13)
- PSMD2 (proteasome 26S subunit ubiquitin receptor, non-ATPase 2)
- PTGFR (prostaglandin F receptor)
- RARRES2 (retinoic acid receptor responder 2)
- RIC8A (RIC8 guanine nucleotide exchange factor A)
- RRAD (RRAD, Ras related glycolysis inhibitor and calcium channel regulator)
- RTL3 (retrotransposon Gag like 3)
- SBSN (suprabasin)
- STGC3
- TAFA2 (TAFA chemokine like family member 2)
- TNFRSF9 (TNF receptor superfamily member 9)
- TOLLIP (toll interacting protein)
- TRIM58 (tripartite motif containing 58)
- TRIML2 (tripartite motif family like 2)
- WFDC21P (WAP four-disulfide core domain 21, pseudogene)

Gene set: LMSU STOMACH
